# myopia

Organism: Homo sapiens
Source: GenCC gene-disease validity submissions

Genes (2):
- P4HA2 (prolyl 4-hydroxylase subunit alpha 2): strong (autosomal dominant, G2P) PMID:25741866 PMID:29364500
- TNFRSF21 (TNF receptor superfamily member 21): limited (autosomal dominant, PanelApp Australia) PMID:31189563

Identifier: MONDO:0001384
